pdm2 (POU domain protein 2)
Drosophila melanogaster, ChIP-Atlas target genes

Method: ChIP-seq peaks within 1 kb of the transcription start site, averaged over public experiments; at most 1,000 genes are listed

Genes ranked by mean peak score (1000):
ORY, His4:CG33909, His4:CG33905, His4:CG33903, His4:CG33901, His4:CG33889, His4:CG33887, His4:CG33885, His4:CG33883, His4:CG31611, His3:CG33866, His3:CG33863, His3:CG33860, His3:CG33857, His3:CG33854, His3:CG33851, His3:CG33848, His3:CG33845, His3:CG33842, His3:CG33839, His3:CG33836, His3:CG33833, His3:CG33830, His3:CG33827, His3:CG33824,
His3:CG33821, His3:CG33818, His3:CG33815, His3:CG33812, His3:CG33809, His3:CG33806, His3:CG33803, His3:CG31613, CG5916, Mic26-27, ave, Rpn6, TAF1C-like, MESK2, RhoGAP93B, rngo, Cdc50, PGAP3, Hsepi, RpL32, CG7943, CG1142, CG14441, CG14440, Creld,
CG32939, CG18542, CG11857, eca, Hacl, p24-2, Unc-115b, Nrg, Hsp70Ba, Capr, mtSSB, CG1965, CG1105, XNP, CG5116, CG42488, Epg5, MED7, Coq7, Cap-H2, osa, Pxt, kibra, Flo2, CG32590,
Grx5, His2B:CG33904, His2B:CG33898, His2B:CG33896, His2B:CG33894, His2B:CG33892, His2B:CG33890, His2B:CG33868, His2A:CG33865, His2A:CG33862, His2A:CG33850, His2A:CG33847, His2A:CG33844, His2A:CG33841, His2A:CG33838, His2A:CG33835, His2A:CG33832, His2A:CG33808, mth, Ptpmeg, Usp5, BtbVII, mi, RabX1, Ube3a,
CG7600, Gp150, janB, janA, Sry-beta, Sry-alpha, CG4502, wmd, levy, Pp2A-29B, CSN8, Unc50, CG8043, CG11755, CG8613, pds5, Mppe, rux, MCTS1, Hsp70Bb, Snx27, Dpit47, Adf1, CheA56a, CG30122,
Vps36, Liprin-beta, CaBP1, CG4281, CG14054, eIF3c, CG9215, CG8097, CCHa1-R, Oatp30B, pug, CG46459, CG14683, SCCRO4, Pex23, CG9636, CG33722, CG18749, mnb, CG6788, His2B:CG33910, His2B:CG33908, His2B:CG33906, His2B:CG33902, His2B:CG33900,
His2B:CG33888, His2B:CG33886, His2B:CG33884, His2B:CG33880, His2B:CG33878, His2B:CG33870, GC1, CG31122, CG12213, snama, hts, CalpA, Tango6, Nak, rb, CHOp24, CG12096, Bap60, hdm, Ykt6, Sf3b1, Nle, shtd, CG6299, CG6294,
Hsp70Ab, Hsp70Aa, Pym, Paip2, IKKepsilon, CG31678, Ptp61F, His1:CG33813, His1:CG31617, 312, tej, Prosalpha7, CG1671, CG15118, CG15111, fra, Wdr33, CG2182, Usp47, DnaJ-1, M6, Glg1, gammaCOP, OstDelta, CG14488,
Dys, His2B:CG33882, His2B:CG33876, His2B:CG33874, His2B:CG33872, mRpL4, Mcm5, CG4440, Art1, tud, row, CG9003, CG34228, Sema1a, PpD3, CG12948, Pif1B, Pif1A, CG17129, CCT7, bun, bves, Stt3A, CG9641, CG3165,
CG30389, CG2924, Obp18a, HDAC6, CG9114, bocks, CG8312, Bka, eIF3f1, PolA1, Vps16A, TrpRS, IntS4, CG11964, Spec2, RpL13A, Dph4, nclb, cyst, CG30016, CG30015, sov, RhoGAP68F, ND-SGDH, udd,
Cul4, klar, BORCS6, Sar1, CG42271, prg, Agpat2, gb, CG5815, jvl, Sec24CD, CG14657, mRpL42, PRL-1, PIG-N, EndoGI, CG6325, CG12163, Dbp45A, CG13742, chk, CG45092, psidin, PIG-L, eff,
dlg1, CNBP, CG9849, wake, mbl, loco, l(2)k01209, btn, Efa6, CG12118, jagn, bigmax, Sik3, Hmu, CG14326, CG14324, CG13096, raskol, milt, a10, Fit2, RpS2, Cep135, sra, Bin1,
mrn, RIOK2, Mgat1, GlnRS, CG43308, CG12301, alph, CG31041, Atx2, RpS10b, Atg14, elB, CrebB, Rrp46, Nph, Nlp, Irp-1B, CG5273, Vps15, CG8420, smp-30, CG31493, Polr2J, CG15141, shot,
TTLL4A, pon, fwe, CkIIalpha-i1, CG13692, Alms1a, CG11885, spin, ecd, CG13806, IntS8, sdk, Rab35, Sumo, aurA, Ehbp1, CG3281, smid, Spag1, SMSr, stl, CycB, Hsp110, wfs1, Nup133,
fy, emb, RtcB, Cul5, Bicra, Nup358, CG5004, Pcif1, Sec23, MTA1-like, Ubc7, SMC3, NiPp1, CG6805, SMC1, Hsp68, nanos, CG11779, Rh5, tio, Vap33, Ubc6, Xrcc2, SteXh:CG42398, Pgant7,
ATP8A, CG46398, mib1, CG18810, Naa30A, CG11409, CG11030, Mob2, omd, grau, flfl, CG9346, Mms19, Kat60, Zip99C, CG34133, CG12679, Tsr1, FAM21, CG3760, CG30427, CG11180, Atf-2, Tmem63, uno,
CG15390, Atxn7, Ino80, CG5510, Aptx, shi, Rs1, CG30373, mRF1, Spn, Regnase-1, CG9426, CG31698, CG15404, Kyat, CG6761, CG16711, eIF3a, CkIalpha, CG1074, Mapmodulin, kay, CG8405, ewg, CG7457,
CG3777, CG9175, CG42788, slo, Ppox, RpL30, CG15362, CG15356, tal-AA, tal-3A, tal-2A, tal-1A, bsf, aux, Ntf-2r, CG31516, CG9776, CG14645, Zdhhc8, Sec61alpha, Daxx, BCL7-like, lectin-22C, Su(dx), RanBPM,
PIG-C, Dpm2, CG12016, ArfGAP1, eIF4E6, Vps29, Tsp39D, Tfb4, MCU, CG4612, CG1951, Brca2, tkv, Dpm3, RpS28a, Mgat2, Axn, fax, Serinc, CG8617, Yip1d1, BEAF-32, dgrn, beta-PheRS, Sec20,
Rubicon, Galphaq, CG45086, CG4174, CG13380, Pp1alpha-96A, nsl1, c(3)G, CG30349, CCT8, Acyp2, pyd, Pvr, CG3732, Pep, Tnpo-SR, Snapin, HemK2, foi, GstO1, Ent1, Chc, lost, inc, Smg5,
CG9853, CG14795, Ance, wac, ush, noc, DIP2, trio, Tfb1, CG9205, Arc2, U4-U6-60K, Sirt4, CG7564, CG4119, mRpL41, Srp14, PAN3, EloB, CG8079, CG9135, CG4049, CG3253, CG14561, homer,
Mtch, Mkp, Liprin-alpha, CG34140, Awh, Klp67A, COX7A, CG4452, Arl2, stx, ras, l(3)73Ah, sordd1, CG7650, CG32163, UQCR-14, Npl4, CG14442, CG46309, mys, fs(1)h, Rrp40, Eno, Nup153, CG9784,
heph, Sirt7, CG2003, Smurf, CG5757, CG5098, CG30105, Nipsnap, Ccm3, CG6136, Cisd2, CG4853, CG3744, CG31381, CG11089, Brd8, Rab30, P58IPK, ND-ASHI, Fum1, CkIIbeta, Caper, CG4622, CG11413, eIF1A,
Vps39, RpS30, MrgBP, Ggamma1, CG4707, CG42361, CG42360, fab1, dock, CG3862, CG33981, kis, Sf3a1, Irc, Apt1, Roc2, Buffy, l(1)G0289, boca, Usp1, Rpe, Ubx, ND-B14.5A, Lk, CG8321,
CG34039, apt, CG4238, CG15456, mthl2, Polr1D, brat, TM9SF3, TER94, Dus4, Alg9, TTLL4B, su(sable), Pex10, Dredd, CG12099, CG18549, pad, arx, SF2, CG6843, Hil, CG9945, COX7AL2, Atpalpha,
wapl, cnk, Socs16D, eIF2gamma, Tao, Su(var)3-9, Set, scny, SmE, Ppat-Dpck, CG34132, CG1635, ctrip, Rab19, CG2519, TfIIFalpha, SERCA, CG1024, wgn, elm, MED27, His1:CG33864, His1:CG33852, His1:CG33849, His1:CG33846,
His1:CG33843, His1:CG33840, His1:CG33837, His1:CG33807, His1:CG33804, His1:CG33801, Galt, Torsin, Cbp80, Tpr2, spoon, Usp16-45, Der-1, Spps, CG13609, conv, Sps1, Odj, Hcs, HDAC3, Coa8, CG45100, CG14818, xmas, baz,
P5CDh2, CG34148, ref(2)P, lmgB, lmgA, THADA, Hers, CG18596, CG17834, svp, Ndfip, Krn, Iswi, CG7484, CG33672, Mvk, kto, beg, Usp30, CG16721, nonC, lbl, Rab39, Pdp, Ttc19,
Acn, Scm, Hsp83, Dh44, CG14965, sw, sob, CG31974, CG11454, Fnta, Spx, Rbcn-3A, Kpc1, CG42542, polybromo, muskelin, CG33792, cpo, Trax, Cog2, CG8149, tHMG1, CG32095, CCT1, Pop2,
Pex1, CG6928, htk, CG3548, ATPsynF, Su(var)2-HP2, Sec61beta, Mfap1, CG31957, rut, ap, CG11200, Syt14, CG9795, CG8950, Mov10, Zmynd8, CG15073, CG7115, CG31106, Saysd1, mbt, His4:CG33869, GCS2beta, CG5131,
Cdep, cert, Usp7, Hsp60A, CG11629, Scsalpha1, Pfrx, nmo, Pop4, kug, HP4, CG8209, hfw, Spt3, PGAP5, Mur2B, Dhod, DCAF12, CG3740, Sys1, Gnpnat, Wdr92, Slbp, Rpn2, Prestin,
ftz-f1, dnt, bchs, msl-3, Rab10, His1:CG33831, His1:CG33828, His1:CG33825, His1:CG33822, His1:CG33819, His1:CG33816, His1:CG33810, CG17068, BBS1, RNaseX25, Dll, AIMP3, garz, Meltrin, Lam, Hel25E, CG8841, stwl, Myc, CG3919,
Aatf, CG16952, CG14322, RfC3, Asator, Fibp, Deaf1, hppy, Vps45, SP1029, RpL36A, Megf8, CG9393, ssx, lilli, NTPase, Mitf, Dbp73D, CG17712, CG17648, Map205, Cdc27, squ, robo1, gudu,
grp, SmD3, Oda, CG5149, zf30C, Jra, stet, l(3)psg2, galla-1, exu, CG4610, mgr, hop, Tim8, Srrm1, Ptx1, Irbp, CG10565, trn, tant, Jon65Ai, wdb, sav, nonA-l, her,
Ublcp1, Trpgamma, Pop1, Piezo, Mlc-c, CG7101, Acbp1, bdg, Rga, Nup75, MED9, CG42518, CG13751, Atu, Ggt-1, Dd, CG1486, gzl, Or9a, Neb-cGP, Letm1, Ir60b, CG7881, dpp, TAF1B,
Pfdn5, Invadolysin, CG6966, CG13506, chic, ATbp, bcn92, Su(H), Pka-R1, CIAPIN1, CG3618, side-VII, mago, Tmtc3, Pnn, PhKgamma, mu2, Vps50, PIG-A, Jupiter, Cnb, caup, H15, G9a, CG31522,
CG3038, dlp, Vha55, Snx3, RecQ5, Pde8, yellow-f2, CG7488, ReepB, Nplp4, CG6791, pan, enc, Ntan1, Gadd45, esg, dve, Vago, CG2076, mus101, Mrgn1, chrb, Pms2, CG7326, Dora,
CG34021, Npc2a, Got2, ast, S, bnl, Ptp10D, Actbeta, viaf, MED25, Hs6st, CG2247, CG17698, CG1703, kz, fs(1)K10, Rcd2, Poxn, Mrp4, Ccdc85, CG9289, alpha4GT1, Lac, Prp40, CG13917,
msl-1, Pax, Orc5, GAA1, CG13085, CG10336, Arpc1, Alp12, wkd, mam, RN-tre, fz, Phb1, Rai1, Hr3, CG5114, CG46321, CG13005, CG10874, mask, comm, Vps35, Spase22-23, Fen1, E2f1,
Dek, CG5721, Acp95EF, mip120, mRpL47, Uck, Smyd4-3, Kdm3, CG8490, CG8176, CG44774, CG34290, fln, alpha-Man-IIb, Nca, CG7646, tweek, fng, Fkbp12, osi, AANATL4, ytr, eIF6, P5CDh1, CG14563
